# positive regulation of ligase activity (GO:0051351)

Organism: Mus musculus
Source: miEAA, GO Annotations indirect mature

microRNAs (1):
- mmu-miR-541-5p
